Organism: Xenopus laevis
Source: Alliance of Genome Resources disease annotations
Evidence codes: IEA electronic annotation

Associated genes (107):
- tyr.S (tyrosinase S homeolog): marker via orthology, IEA based on TYR (Hsa) | implicated via orthology, IEA based on TYR (Hsa)
- tert.L (telomerase reverse transcriptase L homeolog): marker via orthology, IEA based on TERT (Hsa)
- naf1.L (nuclear assembly factor 1 ribonucleoprotein L homeolog): implicated via orthology, IEA based on NAF1 (Hsa)
- mapk1.L (mitogen-activated protein kinase 1 L homeolog): implicated via orthology, IEA based on MAPK1 (Hsa)
- sod2.S (superoxide dismutase 2 S homeolog): marker via orthology, IEA based on SOD2 (Hsa)
- ercc5.L (excision repair cross-complementation group 5 L homeolog): implicated via orthology, IEA based on ERCC5 (Hsa)
- antxr1.S (ANTXR cell adhesion molecule 1 S homeolog): implicated via orthology, IEA based on ANTXR1 (Hsa)
- gstp1.L (glutathione S-transferase pi 1 L homeolog): implicated via orthology, IEA based on GSTP1 (Hsa)
- acss2.2.S (acyl-CoA synthetase short-chain family member 2, gene 2 S homeolog): implicated via orthology, IEA based on ACSS2 (Hsa)
- kdm7a.S (lysine (K)-specific demethylase 7A S homeolog): implicated via orthology, IEA based on KDM7A (Hsa)
- ppargc1a.S (PPARG coactivator 1 alpha S homeolog): marker via orthology, IEA based on PPARGC1A (Hsa)
- braf.L (B-Raf proto-oncogene, serine/threonine kinase L homeolog): implicated via orthology, IEA based on BRAF (Hsa)
- mapk1.S (mitogen-activated protein kinase 1 S homeolog): implicated via orthology, IEA based on MAPK1 (Hsa)
- brd4.L (bromodomain containing 4 L homeolog): marker via orthology, IEA based on BRD4 (Hsa)
- faslg.S (Fas ligand S homeolog): implicated via orthology, IEA based on FASLG (Hsa)
- kdr.L (kinase insert domain receptor L homeolog): marker via orthology, IEA based on KDR (Hsa)
- atrx.S (ATRX chromatin remodeler S homeolog): marker via orthology, IEA based on ATRX (Hsa)
- sox2.S (SRY-box 2 S homeolog): marker via orthology, IEA based on SOX2 (Hsa)
- stn1.S (STN1, CST complex subunit S homeolog): implicated via orthology, IEA based on STN1 (Hsa)
- arpc2.S (actin related protein 2/3 complex subunit 2 S homeolog): marker via orthology, IEA based on ARPC2 (Hsa)
- esr2.L (estrogen receptor 2 L homeolog): marker via orthology, IEA based on ESR2 (Hsa)
- antxr1.L (ANTXR cell adhesion molecule 1 L homeolog): implicated via orthology, IEA based on ANTXR1 (Hsa)
- ppargc1a.L (PPARG coactivator 1 alpha L homeolog): marker via orthology, IEA based on PPARGC1A (Hsa)
- kdr.S (kinase insert domain receptor S homeolog): marker via orthology, IEA based on KDR (Hsa)
- rtel1.L (regulator of telomere elongation helicase 1 L homeolog): implicated via orthology, IEA based on RTEL1 (Hsa)
- acss2.2.L (acyl-CoA synthetase short-chain family member 2, gene 2 L homeolog): implicated via orthology, IEA based on ACSS2 (Hsa)
- bmp4.L (bone morphogenetic protein 4 L homeolog): implicated via orthology, IEA based on BMP4 (Hsa)
- ass1.L (argininosuccinate synthase 1 L homeolog): implicated via orthology, IEA based on ASS1 (Hsa)
- nras.L (neuroblastoma RAS viral (v-ras) oncogene homolog L homeolog): implicated via orthology, IEA based on NRAS (Hsa)
- flt1.L (fms-related tyrosine kinase 1 L homeolog): marker via orthology, IEA based on FLT1 (Hsa)
- mitf.S (melanocyte inducing transcription factor S homeolog): marker via orthology, IEA based on MITF (Hsa)
- brca2.L (BRCA2, DNA repair associated L homeolog): implicated via orthology, IEA based on BRCA2 (Hsa)
- cdkn1a.L (cyclin-dependent kinase inhibitor 1A L homeolog): marker via orthology, IEA based on CDKN1A (Hsa)
- acss2.L (acyl-CoA synthetase short chain family member 2, gene 1 L homeolog): implicated via orthology, IEA based on ACSS2 (Hsa)
- cav1.S (caveolin 1 S homeolog): marker via orthology, IEA based on CAV1 (Hsa)
- lrp1b.L (LDL receptor related protein 1B L homeolog): implicated via orthology, IEA based on LRP1B (Hsa)
- tyr.L (tyrosinase L homeolog): marker via orthology, IEA based on TYR (Hsa) | implicated via orthology, IEA based on TYR (Hsa)
- kit.S (KIT proto-oncogene receptor tyrosine kinase S homeolog): marker via orthology, IEA based on KIT (Hsa)
- setdb1.L (SET domain bifurcated 1 L homeolog): marker via orthology, IEA based on SETDB1 (Hsa)
- cav1.L (caveolin 1 L homeolog): marker via orthology, IEA based on CAV1 (Hsa)
- il1b.L (interleukin 1 beta L homeolog): implicated via orthology, IEA based on IL1B (Hsa)
- gper1.L (G protein-coupled estrogen receptor 1 L homeolog): marker via orthology, IEA based on GPER1 (Hsa)
- mc1r.L (melanocortin 1 receptor L homeolog): implicated via orthology, IEA based on MC1R (Hsa)
- nfkb1.S (nuclear factor of kappa light polypeptide gene enhancer in B-cells 1 S homeolog): implicated via orthology, IEA based on NFKB1 (Hsa)
- faslg.L (Fas ligand L homeolog): implicated via orthology, IEA based on FASLG (Hsa)
- esr1.S (estrogen receptor 1 S homeolog): marker via orthology, IEA based on ESR1 (Hsa)
- acss1.L (acyl-CoA synthetase short chain family member 1 L homeolog): implicated via orthology, IEA based on ACSS1 (Hsa)
- lta.L (lymphotoxin alpha L homeolog): marker via orthology, IEA based on LTA (Hsa)
- cdkn1a.S (cyclin-dependent kinase inhibitor 1A S homeolog): marker via orthology, IEA based on CDKN1A (Hsa)
- setdb1.S (SET domain bifurcated 1 S homeolog): marker via orthology, IEA based on SETDB1 (Hsa)
- gper1.S (G protein-coupled estrogen receptor 1 S homeolog): marker via orthology, IEA based on GPER1 (Hsa)
- rap1gap.S (RAP1 GTPase activating protein S homeolog): marker via orthology, IEA based on RAP1GAP (Hsa)
- nfkbia.S (NFKB inhibitor alpha S homeolog): implicated via orthology, IEA based on NFKBIA (Hsa)
- nuf2.S (NDC80 kinetochore complex component NUF2 S homeolog): marker via orthology, IEA based on NUF2 (Hsa)
- cd40.L (CD40 molecule, TNF receptor superfamily member 5 L homeolog): implicated via orthology, IEA based on CD40 (Hsa)
- brd4.S (bromodomain containing 4 S homeolog): marker via orthology, IEA based on BRD4 (Hsa)
- fas.S (Fas cell surface death receptor S homeolog): implicated via orthology, IEA based on FAS (Hsa)
- vdr.L (vitamin D receptor L homeolog): implicated via orthology, IEA based on VDR (Hsa)
- rnaset2.L (ribonuclease T2 L homeolog): implicated via orthology, IEA based on RNASET2 (Hsa)
- ass1p.S (argininosuccinate synthase 1 pseudogene S homeolog): implicated via orthology, IEA based on ASS1 (Hsa)
- cat.2.L (catalase, gene 2 L homeolog): implicated via orthology, IEA based on CAT (Hsa)
- braf.S (B-Raf proto-oncogene, serine/threonine kinase S homeolog): implicated via orthology, IEA based on BRAF (Hsa)
- cat.3.S (catalase, gene 3 S homeolog): implicated via orthology, IEA based on CAT (Hsa)
- nuf2.L (NDC80 kinetochore complex component NUF2 L homeolog): marker via orthology, IEA based on NUF2 (Hsa)
- bcl2.S (B-cell CLL/lymphoma 2 S homeolog): marker via orthology, IEA based on BCL2 (Hsa)
- ercc2.L (excision repair cross-complementation group 2 L homeolog): implicated via orthology, IEA based on ERCC2 (Hsa)
- ret.L (ret proto-oncogene L homeolog): implicated via orthology, IEA based on RET (Hsa)
- junb.S (jun B proto-oncogene S homeolog): implicated via orthology, IEA based on JUNB (Hsa)
- flt1.S (fms-related tyrosine kinase 1 S homeolog): marker via orthology, IEA based on FLT1 (Hsa)
- lta.S (lymphotoxin alpha S homeolog): marker via orthology, IEA based on LTA (Hsa)
- ggt1.L (gamma-glutamyltransferase 1 L homeolog): marker via orthology, IEA based on GGT1 (Hsa)
- ikbkb.L (inhibitor of kappa light polypeptide gene enhancer in B-cells, kinase beta L homeolog): implicated via orthology, IEA based on IKBKB (Hsa)
- kit.L (KIT proto-oncogene receptor tyrosine kinase L homeolog): marker via orthology, IEA based on KIT (Hsa)
- ret.S (ret proto-oncogene S homeolog): implicated via orthology, IEA based on RET (Hsa)
- vegfa.L (vascular endothelial growth factor A L homeolog): marker via orthology, IEA based on VEGFA (Hsa)
- lrp1b.S (LDL receptor related protein 1B S homeolog): implicated via orthology, IEA based on LRP1B (Hsa)
- ier2.L (immediate early response 2 L homeolog): marker via orthology, IEA based on IER2 (Hsa)
- kdm7a.L (lysine (K)-specific demethylase 7A L homeolog): implicated via orthology, IEA based on KDM7A (Hsa)
- brd2.S (bromodomain containing 2 S homeolog): marker via orthology, IEA based on BRD2 (Hsa)
- junb.L (jun B proto-oncogene L homeolog): implicated via orthology, IEA based on JUNB (Hsa)
- ctla4.L (cytotoxic T-lymphocyte associated protein 4 L homeolog): implicated via orthology, IEA based on CTLA4 (Hsa)
- nfkb1.L (nuclear factor of kappa light polypeptide gene enhancer in B-cells 1 L homeolog): implicated via orthology, IEA based on NFKB1 (Hsa)
- atrx.L (ATRX chromatin remodeler L homeolog): marker via orthology, IEA based on ATRX (Hsa)
- rap1gap.L (RAP1 GTPase activating protein L homeolog): marker via orthology, IEA based on RAP1GAP (Hsa)
- ggt1.S (gamma-glutamyltransferase 1 S homeolog): marker via orthology, IEA based on GGT1 (Hsa)
- ehmt2.L (euchromatic histone-lysine N-methyltransferase 2 L homeolog): marker via orthology, IEA based on EHMT2 (Hsa)
- mc1r.S (melanocortin 1 receptor S homeolog): implicated via orthology, IEA based on MC1R (Hsa)
- il1b.S (interleukin 1 beta S homeolog): implicated via orthology, IEA based on IL1B (Hsa)
- cd40.S (CD40 molecule, TNF receptor superfamily member 5 S homeolog): implicated via orthology, IEA based on CD40 (Hsa)
- vdr.S (vitamin D receptor S homeolog): implicated via orthology, IEA based on VDR (Hsa)
- bcl2.L (B-cell CLL/lymphoma 2 L homeolog): marker via orthology, IEA based on BCL2 (Hsa)
- sox2.L (SRY-box 2 L homeolog): marker via orthology, IEA based on SOX2 (Hsa)
- arpc2.L (actin related protein 2/3 complex subunit 2 L homeolog): marker via orthology, IEA based on ARPC2 (Hsa)
- tp53.S (tumor protein p53 S homeolog): implicated via orthology, IEA based on TP53 (Hsa)
- cat.L (catalase, gene 1 L homeolog): implicated via orthology, IEA based on CAT (Hsa)
- tp53.L (tumor protein p53 L homeolog): implicated via orthology, IEA based on TP53 (Hsa)
- vegfa.S (vascular endothelial growth factor A S homeolog): marker via orthology, IEA based on VEGFA (Hsa)
- nfkbia.L (NFKB inhibitor alpha L homeolog): implicated via orthology, IEA based on NFKBIA (Hsa)
- mitf.L (melanocyte inducing transcription factor L homeolog): marker via orthology, IEA based on MITF (Hsa)
- ier2.S (immediate early response 2 S homeolog): marker via orthology, IEA based on IER2 (Hsa)
- sod2.L (superoxide dismutase 2 L homeolog): marker via orthology, IEA based on SOD2 (Hsa)
- cat.2.S (catalase, gene 2 S homeolog): implicated via orthology, IEA based on CAT (Hsa)
- ctla4.S (cytotoxic T-lymphocyte associated protein 4 S homeolog): implicated via orthology, IEA based on CTLA4 (Hsa)
- acss1.S (acyl-CoA synthetase short chain family member 1 S homeolog): implicated via orthology, IEA based on ACSS1 (Hsa)
- bmp4.S (bone morphogenetic protein 4 S homeolog): implicated via orthology, IEA based on BMP4 (Hsa)
- esr1.L (estrogen receptor 1 L homeolog): marker via orthology, IEA based on ESR1 (Hsa)
- cat.3.L (catalase, gene 3 L homeolog): implicated via orthology, IEA based on CAT (Hsa)

Further genes annotated to more specific terms (51):
- mmp1.L (matrix metallopeptidase 1 L homeolog)
- stat3.L (signal transducer and activator of transcription 3 gene 1 L homeolog)
- fancd2.L (FA complementation group D2 L homeolog)
- serpine1.L (serpin peptidase inhibitor, clade E (nexin, plasminogen activator inhibitor type 1), member 1 L homeolog)
- crp.L (C-reactive protein, pentraxin-related L homeolog)
- bap1.S (BRCA1 associated deubiquitinase 1 S homeolog)
- xrcc3.L (X-ray repair complementing defective repair in Chinese hamster cells 3 L homeolog)
- igf1.S (insulin like growth factor 1 S homeolog)
- pot1.L (protection of telomeres 1 L homeolog)
- agt.L (angiotensinogen L homeolog)
- chaf1b.L (chromatin assembly factor 1 subunit B L homeolog)
- mmp9.2.S (matrix metallopeptidase 9 gene 2 S homeolog)
- serpine1.S (serpin peptidase inhibitor, clade E (nexin, plasminogen activator inhibitor type 1), member 1 S homeolog)
- eml1.S (EMAP like 1 S homeolog)
- mmp9.2.L (matrix metallopeptidase 9 gene 2 L homeolog)
- hif1a.L (hypoxia inducible factor 1 subunit alpha L homeolog)
- pdcd4.S (programmed cell death 4 S homeolog)
- eml1.L (EMAP like 1 L homeolog)
- ctcf.L (CCCTC-binding factor L homeolog)
- kdm5b.L (lysine demethylase 5B L homeolog)
- gstm1.S (glutathione S-transferase mu 1 S homeolog)
- stk11.S (serine/threonine kinase 11 S homeolog)
- crp.2.S (C-reactive protein, pentraxin-related, gene 2 S homeolog)
- stk11.L (serine/threonine kinase 11 L homeolog)
- cdk4.S (cyclin-dependent kinase 4 S homeolog)
- mmp2.S (matrix metallopeptidase 2 S homeolog)
- mmp1.S (matrix metallopeptidase 1 S homeolog)
- mcam.S
- arhgap44.S (Rho GTPase activating protein 44 S homeolog)
- pdcd4.L (programmed cell death 4 L homeolog)
- ddr1.S (discoidin domain receptor tyrosine kinase 1 S homeolog)
- gnaq.S (guanine nucleotide binding protein (G protein), q polypeptide S homeolog)
- aff4.L (AF4/FMR2 family member 4 L homeolog)
- hif1a.S (hypoxia inducible factor 1 subunit alpha S homeolog)
- aff4.S (AF4/FMR2 family member 4 S homeolog)
- crp.4.L (C-reactive protein, pentraxin-related, gene 4 L homeolog)
- oca2.L (oculocutaneous albinism II L homeolog)
- ddr1.L (discoidin domain receptor tyrosine kinase 1 L homeolog)
- mbd4.L (methyl-CpG binding domain 4, DNA glycosylase L homeolog)
- mmp9.S (matrix metallopeptidase 9 gene 1 S homeolog)
- ctcf.S (CCCTC-binding factor S homeolog)
- agt.S (angiotensinogen S homeolog)
- crp.2.L (C-reactive protein, pentraxin-related, gene 2 L homeolog)
- mcam.L
- fanca.L (FA complementation group A L homeolog)
- gstt1.L (glutathione S-transferase theta 1 L homeolog)
- bap1.L (BRCA1 associated deubiquitinase 1 L homeolog)
- kdm5b.S (lysine demethylase 5B S homeolog)
- arhgap44.L (Rho GTPase activating protein 44 L homeolog)
- gnaq.L (guanine nucleotide binding protein (G protein), q polypeptide L homeolog)
- igf1.L (insulin like growth factor 1 L homeolog)

Disease: melanoma
A cell type cancer that has material basis in abnormally proliferating cells derives from melanocytes which are found in skin, the bowel and the eye.
Identifier: DOID:1909
Synonyms: Malignant Melanoma; malignant melanomas; Malignant Melanoma, Somatic; melanomas; naevocarcinoma
Parent terms: is a cell type cancer; is a Nevi and Melanomas
Child terms with annotated genes: uveal melanoma (22); familial melanoma (12); skin melanoma (50)
